# Ehlers-Danlos syndrome periodontal type 1

Organism: Homo sapiens
Source: Alliance of Genome Resources disease annotations
Evidence codes: IAGP association of genotype and phenotype

An Ehlers-Danlos syndrome that is characterized by an Ehlers-Danlos syndrome phenotype combined with severe periodontal inflammation and that has material basis in heterozygous mutation in the C1R gene on chromosome 12p13.

Associated genes (1):
- C1R (complement C1r): implicated, IAGP

Identifier: DOID:0080986
Synonyms: C1R-RELATED CONDITION; EDS8; EDSPD1; EDS VIII; Ehlers-Danlos Syndrome, Periodontitis Type; Ehlers-Danlos Syndrome, Periodontosis Type
Parent terms: is a autosomal dominant disease; is a Ehlers-Danlos syndrome; is a periodontitis
